# long-chain fatty acid omega-hydroxylase activity

Organism: Bos taurus
Source: Gene Ontology annotations
Aspect: molecular function
Evidence codes: IEA electronic annotation; ISS sequence or structural similarity

Catalysis of the reaction: an omega-methyl-long-chain fatty acid + O2 + reduced [NADPH--hemoprotein reductase] = an omega-hydroxy-long-chain fatty acid + H+ + H2O + oxidized [NADPH--hemoprotein reductase]. A long-chain fatty acid has an aliphatic tail containing 13 to 22 carbons.

Genes annotated directly (3):
- CYP1A1 (cytochrome P450 family 1 subfamily A member 1): enables, IEA
- CYP2U1 (cytochrome P450 family 2 subfamily U member 1): enables, IEA; ISS
- CYP4V2 (cytochrome P450 family 4 subfamily V member 2): enables, IEA

Identifier: GO:0102033
Parent terms: is a fatty acid omega-hydroxylase activity
